Organism: Homo sapiens
Source: Harmonizome dataset Roadmap Epigenomics Cell and Tissue DNA Methylation Profiles (part 1 of 2)
Set type: cell type or tissue
Association: gene-cell type or tissue associations by differential methylation of gene across cell types and tissues
Measurement: DNA methylation by bisulfite sequencing, MeDIP-seq, or MRE-seq

High dna methylation (1741):
LINC00847, HEIH, ACOT11, PPIA, ITGB1, CLYBL, RTL4, TEKT2, ATRNL1, RPS21, PEBP1, LHFPL4, UBE3A, APLNR, IHH, PPP1R37, EI24, PSTPIP2, AXIN2, RAD51L3-RFFL, SURF4, TUSC1, CSNK1D, YLPM1, OSBPL2,
MCCC2, LOC283194, MTNR1B, GLP2R, ID2, RBM45, PTN, PABPC1L2A, CLOCK, SPATA21, RAB35, RDH8, ASB3, SLC25A4, NAPA-AS1, PAN3, RAD21, RAD21-AS1, GPR19, SLC5A10, TNFSF11, ZNF740, RFFL, KBTBD13, ZNF433,
PGAP4, MIR7-3HG, MEMO1, OXCT1, MIR7-3, KIF3C, ZNF23, CAST, DLK2, DCBLD2, GGA3, IAH1, NUCKS1, SLITRK1, DPP7, PRELID3B, SPAG9, IPMK, ANTXR1, TCEAL5, MYO5C, SYDE1, PRAMEF1, SSTR1, PRSS27,
LOC100288069, PRRC2B, COPS9, NOS1AP, MIR548D2, MIR548AA2, ZFR2, NCCRP1, DGKB, CARD9, TMC2, MPV17L, SELENOI, FSCN1, NFX1, PHF20, FBXL2, LOC730102, HAR1A, SLC25A45, RBM42, RPTOR, CDR2L, SLC6A4, P2RX2,
KLK15, MORF4L1, ECE2, ZNHIT1, GPAT2, COL9A3, PNLIPRP1, SH2B1, CYP19A1, TIMM50, NSG1, TPRKB, SCYL3, CALML4, USP9X, INHA, SVOPL, LINC00673, MEG3, NUDC, FBH1, ZNF397, TBX21, UBASH3A, PICK1,
TUB, DEGS2, EXD3, PAXBP1, SLCO2B1, PTBP2, DNAAF2, ANXA13, L3MBTL2, SPPL3, ABI3, CES3, EIF4G3, MATN1, PTCH1, MAPK1, CCDC149, SNURF, ARHGAP29, TMEM80, JUND, TRIT1, NDUFA3, NAPA, BAHCC1,
SMAD2, RPS4X, MMP14, KCNMB2, TCEA1, ARHGEF10L, LDHAL6A, PLEKHG4B, CELF1, CCNE1, LRWD1, ANO1, SEC23A, SLC25A35, RANGRF, ADAM23, PPP2R5B, LINC00470, PSEN1, TRERF1, TRIM50, NAF1, P2RY6, WDR70, MRGBP,
ITPRID2, MIR137HG, TLE2, TENT4B, TPT1, COL23A1, FIBP, KCNT2, ZBTB8B, RNF103-CHMP3, SGTA, ZNF609, PLEKHO1, TXNDC15, IQSEC3, RNF224, GNGT2, INTS11, PRDM11, MTMR14, SDC3, TBC1D16, PHC1, CPT1B, TIPE1,
HLA-B, SKI, LLGL2, TEAD4, DBN1, BMI1, ZFYVE26, P3H2, MIR5703, PRND, CLCN7, LOC100506639, HTR3A, OLA1, LRRC47, TXNL4A, LOC155060, CYB561, ZNF704, GPATCH2L, LRRC28, TMPRSS13, IGFLR1, STRN4, SPOCK3,
BLTP3A, OXTR, TMC6, LGALS8, LOC441601, KPNA4, ITPA, ARHGAP18, NLGN1, ZNF623, DNMBP, NPC1, VPS33A, ETV3L, IER3IP1, PHIP, LIMS1, ZNF333, MARCHF5, PRKRIP1, CACNG4, TGIF1, KCNIP4, MT1H, LRRC37A11P,
MYO6, STX10, UACA, ALKAL2, SLC6A1-AS1, MAP3K20, ZNF783, COMMD3-BMI1, GIGYF1, IFIT5, HEPH, SLC16A3, RPS2, YPEL3, ERCC1, SRGAP2B, PPP1R13B, GPAT4, COX17, POPDC2, MYO18B, LINC00304, DTNB, SAMHD1, RTN4RL1,
AK1, BNC1, CDHR5, PFN1, FAM86JP, CDH15, ADAM5, ARHGAP28, LPA, TTC14, SFRP4, SUSD4, SACK1G, PPP1R10, TMED9, U2AF1L4, SFPQ, LSM11, BPNT2, SWINGN, WDR88, SPATC1, SLC37A1, INMT, LYSMD2,
KCNK3, IPO11, PADI6, SERF2, LOC285889, INPP5D, LRTM2, AP5B1, EXOC3, SIRT7, TKTL1, BNIP1, AQP6, PPP1R1C, KLHL29, STAT5A, ATP6V0A2, ATPAF1, ZNF3, PTPRVP, PPP1R26, UNC119, ANKS3, CFAP157, VAC14-AS1,
ZNF208, MGAT5B, NCBP3, PRSS57, LMO4, GATA4, POLR1B, ZNF680, PIP5K1B, GPR143, FHAD1, TDG, MTA3, TNPO1, DIAPH2, RASGEF1C, MAGEB10, ILK, PRMT5, FRMD6-AS2, RHOG, TRIM22, CATSPER1, LOC286083, RASGEF1A,
CSTPP1, POTEI, LGALS7B, NOMO2, EFCAB14, CDK5RAP1, SLC2A14, PTBP3, ANKRD12, FBLN5, POGZ, RHOT1, C1orf167, CACNG6, CD320, NDUFA11, CNTNAP3B, RHOQ, TEK, ZNF624, TTC22, ZDHHC8, SPATA19, ARF1, LOC220729,
DIABLO, CCDC134, NBR2, FAAP100, DENND5B-AS1, LINC00896, KCNJ1, DENND4C, CLEC18C, LENG1, PACS1, TEKT5, MIR3960, TBX15, GAS6-AS1, E2F8, PTGER4, LARP4, PAPLN, RNF38, AATF, SDF2, PLEK2, PTEN, RNF14,
TMLHE-AS1, ZCCHC3, DCAF15, GRXCR1, LMTK1, LINGO3, ZNF706, AKNAD1, KIAA1191, LOC100630923, DMXL1, GLIS2, GPR35, FPGT, MMP17, NECAP2, CHD5, MRPS17, MACIR, FBXO4, ASB6, TMEM54, EIF5A, ERCC3, DIPK2A,
TMC8, PDK2, EDARADD, NDE1, RXFP4, PTPN7, FBXW4, SLC9A3-OT1, FAM215A, PIWIL1, OBSL1, ACAD10, C1QTNF1-AS1, TERB1, GCGR, MIR4751, ATF5, SPNS2, APOL2, AOC2, MARCHF9, EPS8L2, CLUH, CD160, GSDMA,
TMEM50B, PPM1B, EXO1, LONRF2, KRT28, WNT3, TRMT2B, HOXD13, QSOX2, TPCN1, HAUS8, LRRC8C, RPL12, RHOBTB2, CARD10, NFKBIL1, FCN2, SLCO1B3, BTBD3, SMIM45, CDC25A, CCSAP, CD83, PRADC1, STRA13,
SECTM1, ZNF469, TPSG1, CCL28, MGC39545, JMJD1C, KCNV2, TMEM82, TPPP, PTGR1, PPM1K, MTG2, PBDC1, HPD, GALNT13, LRRFIP1, CATSPERT, MIR17HG, FAM241A, SFXN4, ASXL3, DCAF12, LINC00955, FAM151A, SH2D7,
GMEB1, PLA2G2F, DENND5B, ERBB3, DMRT1, MAP3K19, HYDIN, IDH3G, LIN7A, TP53I11, TPSAB1, LOC100132167, FGL1, ACTR1A, SAMD14, LILRA5, C16orf54, UBL3, RAB42, MYH16, B3GNT6, NBPF14, APCDD1L-DT, SNRNP25, ENTPD1-AS1,
ING1, SVBP, CNTNAP4, CYMP, SPATA31C1, KLHL41, POLR2J, ZNF750, FSCN2, TRIM33, CGGBP1, CYB5A, EZR, PTPRJ, CBFA2T3, VXN, LOC100288911, TWF2, PRPS2, GHRL, ADAMTSL4, LOC643406, IQSEC1, DNAH11, CASP8,
PAN3-AS1, KHDRBS1, KRT1, SH3BP1, RPS19BP1, TPSD1, CCDC27, CACNA2D4, PHACTR4, ACVR1, WDPCP, OFD1, CACNG5, GPR68, CAT, SELENON, LOC100130093, DMGDH, TAF5L, MMP28, CD8A, PRSS22, IQGAP3, NAB2, KRT78,
QTGAL, OSBPL3, MOSMO, GRAMD1A, MFSD2B, ITPK1, BTD, BORCS5, SV2B, CEP43, ZNF318, RBP3, ZNF641, PTCD1, SLAIN2, NOL7, TBC1D3P5, HSD11B2, CTDNEP1, SSPOP, GNPTG, TCF7, MATN4, ZNF253, LOC389033,
MRPL43, CTNNAL1, ADRM1, PNPLA4, TREX2, ARHGAP17, PYROXD2, CD38, CCDC66, PIAS1, KCTD11, ACTMAP, PNMA5, ACER1, DPYSL3, PDE6B, STK3, ADCY4, ZMIZ1, ERMP1, SHROOM4, ANKRD11, KCNJ12, ZBED4, TCEA2,
GPD2, LOC283683, PNPO, CUX2, TRABD2B, IER5L, LOC150776, SNHG12, VCAN, GEMIN8, SLC1A2, MYH15, MATN1-AS1, RBFOX3, ADCY7, KAT5, LCN1, SLC34A3, LINC02897, DNAJC17, ZG16B, FNDC11, CCDC17, ZNF823, SEMA6D,
GSAP, CDH6, NAA50, CA10, KANK1, CHTF8, SLC17A5, UBE2R2, CAPRIN1, CCM2L, VSTM2B, UCK1, SH2D1A, SLC35F1, LINC02249, PROX1, LINC01630, ANKRD30A, ULK4P3, GNE, CHKB-CPT1B, NDUFA6-DT, STXBP2, AKAP9, MAP2K4,
SNX13, RNF115, MZF1, MYBBP1A, LRRC25, PPP2R5D, FOXP1, MEA1, RGS17, MC1R, RIMBP3C, LOC100129550, ZBTB18, KCTD16, KCTD9, PRIMA1, TAGLN2, PPEF2, ARMH3, PMPCA, ZNF182, CCNT1, PTMA, OPLAH, ASTE1,
SLC6A19, CIMAP2, PNKP, CHMP2B, RBPJL, MMP9, MIR4783, TRPM7, PHOX2A, ASB2, ANO4, GNPTAB, ZBTB42, EEF1A2, STARD9, SLC25A22, PARVB, OBP2A, CERS3, RAD54B, ADGRG2, GAS6, ZNF683, PSMB8, NR4A1,
LPCAT4, ACVR2B-AS1, SBF1, INPP1, SEMA6A, KIF27, INCA1, SLC35H1, NIPA2, MSL1, PTPA, DIPK1B, KDM5C, GNAI2, NELFB, PTGIR, CYP2R1, HNRNPA1L2, BET1L, EDF1, ITM2A, PHYHIP, SYCP2L, BICD1, NXF3,
C15orf62, RAB8B, PRR5-ARHGAP8, TRAF7, FSTL3, RORA, TMEM176B, KLHDC4, DPYD-AS1, DPYD, HES7, BMX, LOC388692, CPLX4, TNFAIP2, NHLRC3, RIPPLY3, UROC1, DBNDD1, DNAJC28, MST1R, IRAK4, PUS7L, POLB, SPMAP2,
CRYAA, RRP7A, LINGO1, PIERCE1, BCAS1, DYM, N4BP3, PKIG, STEAP3, PSTK, TSPAN17, ZNF251, NCOA2, SET, SEMA4G, PRDM10, BAIAP2, RADIL, ZCCHC10, TRIML1, PPFIA1, CA9, LGALS7, PCDHB18P, CBX3,
NOMO1, SLC25A36, DKFZp451B082, CAPZB, RNF103, VAPA, MTF1, KSR1, ADAMTS6, MIB2, CALCB, NBPF12, LOC399715, PEDS1, RXRA, TBC1D3, ZNF148, NADK, MFSD6, GALNT1, PTPMT1, STXBP5-AS1, NDUFS3, SRRM3, SDK2,
TNNT1, LOC100130476, HIBADH, NR1H2, ATP2A2, SLC39A13, ABCC4, HDAC10, WBP2, DMKN, CBL, LINC00494, SLC6A13, PRRG1, TOMM20L, GADD45A, OBP2B, KCNQ1, SPECC1L, ABLIM2, RFX3, LDOC1, SPINT1, PI4K2B, XKR7,
FFAR2, SRPK1, HOXD10, GLMN, RPAP2, CCDC171, LINC02716, HYAL1, PI4KA, MYLK2, PLA2G4A, GSKIP, ATG2B, RPSA2, NPY, KCNK17, MXD3, NDST3, LRP10, LINC02078, KRT8, PIM1, FAR1, ASPG, C5orf52,
ATF6B, ABCF2, ZC3H11A, TCP11L1, APOBR, ADAD2, AP1M1, KRT10, KRT10-AS1, INPP5E, ZBTB32, MSRB1, CHIT1, EPHA10, WTAP, SNAPC3, KCTD12, ESRRA, RCC2, AMACR, WDTC1, GMEB2, SLCO1B7, MMD2, HIGD1A,
NR1D1, GNA13, MIR548AE2, FDPS, WDR46, SDCBP2-AS1, ZFP92, SOD1, MEOX1, VAC14, PELI2, MUC16, LOC400558, UMODL1, SUSD3, RCAN3, ADRB1, NBPF10, FASN, MIR3665, LOC100507373, GANAB, PRRC2C, CNPY1, TASOR,
KIF6, SPOPL, ORMDL3, BBLN, C1orf115, DNAL1, UIMC1, LOC100130872, KAT6A, ABCC6, LINC00642, LOC285692, FKBP1A-SDCBP2, PSME3, ESYT2, SOX13, OLFM1, TUBA4A, FN3K, PKN3, SLC25A16, MAP4K3, SLC7A7, CCNY, ARID3C,
SLC8A1, PDIA4, MEFV, NUP85, NKX3-1, KATNA1, KRT9, CHAD, ZNF442, INS, MBTPS1, ZSWIM8, SIGLEC15, ZNF436, TMEM170B, RAB37, GID4, IDS, CAMK1D, WASF2, SPAG16, AIFM3, LIN9, CLSTN3, POLR3H,
ARID4A, PPP1R15A, AHCTF1, TIMM17A, TRMT1, KDR, LOC285626, ZDHHC7, NTNG1, TRANK1, PRDX5, FBXW7, ENSA, CCDC50, RTF1, CRYBB1, CD2AP, RFX7, ADAP1, PABPC4L, SMARCC2, STIP1, CYP1A1, TRIM4, LOC100130238,
MYMK, SGF29, ETS2, CDK11A, OCM, CACTIN, NANOGNB, TAS1R3, ITPRIP, MMP1, GPD1, SULT4A1, PCDHB13, CD81, WTAPP1, TRPC4AP, PRDM16, KCNQ2, AFAP1L1, ZNF441, METRNL, ACOT9, ALPP, AACSP1, TOM1L1,
MIR3147, GPBP1, HPS1, IPO9, BIRC7, LOC344967, MPP3, DNAJB12, CNNM1, PPIF, LSM10, ATP2B3, REST, LOC100129931, FAIM, KANSL1-AS1, MASTL, PLSCR2, GATA1, UTS2B, LOXL4, ZNF697, TM6SF1, ENTPD1, ASGR2,
KRT72, KRTAP10-9, CLDN6, SUSD6, UBE2Q2, CCT7, CRNDE, SIGLEC11, SPMIP4, PHGDH, CEP170B, ZNF789, ANKRD34C, EFHD2, DUSP15, RAB12, LINC00663, GSEC, TAF12, TBCB, NDC1, ZNF664, RBBP8NL, GPR157, MARF1,
GSTCD, AIMP2, CCDC148, TAPBPL, LINC00160, MARCHF4, UBXN6, TUBGCP6, ARTN, HTATIP2, PARK7, FKBP6, SEH1L, CR2, NKAIN3, LOC100505622, ABCB9, RUVBL1, ADAM11, B3GNT7, ZNF581, POLR2E, SLC6A1, ZNF438, EBI3,
POMGNT1, KLHL33, DHPS, NHERF2, PFKFB3, C19orf12, YWHAZ, IZUMO4, ZDHHC18, NRP1, COLEC11, TBC1D3P1-DHX40P1, LBX1, PHF23, ZNHIT2, SLC22A7, TINCR, ZNF511, CSDC2, COPE, CRIP1, DHX35, ROS1, SLC25A38, SLC7A10,
HAL, TMEM131L, TMEM64, EIF3CL, PHTF2, MS4A15, COL18A1-AS1, SEMA4B, EIF4E, SLC38A10, MIR3667HG, MAP3K4, RELT, AP4B1-AS1, BCL2L15, ARHGEF39, ZFAND5, GFUS, HNRNPC, SP2, ZNF534, ISCA1, CEP89, PPP4R3A, SBSPON,
SNHG28, INSR, ZNF665, ZBTB8A, ACSBG1, CDC42, CIDEA, DYNLT3, BCL7C, ZNF639, MIR762, ASIP, NME3, EBF1, MTCL2, NTSR1, ALG1, NDUFA9, TPTE2P6, SNX25, FRRS1, TAFAZZIN, DOK7, RALGDS, AKAP7,
BBC3, CHN2, NDUFB7, PIGN, GREP1, YWHAH-AS1, YWHAH, ARHGEF10, CHL1, ATOX1, LMO1, TECPR2, FLT3LG, IL21R, ANKRD6, PRKCQ, GARIN1A, MAN1A1, PSORS1C2, RMDN3, SLC38A3, ZNF800, CNR1, ADORA2A, UBXN7,
PLCD3, BAIAP2-DT, ADNP, CCDC170, CEND1, TMEM109, DAW1, IL11, MTMR8, MIR663B, GNAS-AS1, PDGFC, TMEM107, LINC01550, CCDC42, SYK, ZNF574, FZD5, SH2B3, FAM193A, TRIL, P2RY11, RNF207, MIRLET7E, MIR99B,
ANKRD29, RFC4, ERO1A, PGAP1, HCN2, AFG3L2, SPI1, FGF9, SHANK2, LYRM2, DPYSL4, NEMF, NTRK3, H2BW2, DNAJB13, KCNK15, SHF, DOK5, DDX47, PRKAR2B, TOMM70, GLIS3, SLC25A11, LOC727751, VAV1,
SCN4A, LOC100129027, NUFIP2, CDH22, ERG, C1QL3, PTH2R, XKR6, ANO7, FEM1A, LOC574538, RPS6KA5, RFNG, SH3BP5L, MAP1LC3B, CCK, APOLD1, GABRA5, ASCL2, ZSCAN5B, LBR, GCKR, CDK5RAP2, PKIB, ATMIN,
CABIN1, SLC20A1, TYW3, PPM1A, RPF2, CD14, SPRYD3, TLCD4, PTK6, MKRN3, C8orf34, IL34, GLUD1, ZFX, EIF3G, ME2, NR3C1, GNAT1, TNFRSF10B, SERF2-C15ORF63, AK7, PXN, SUMO2, SPSB4, CES4A,
AMZ1, SREK1, LINC00229, LUC7L, ZNF254, STAT1, PHETA2, TMEM250, LOC440910, SIN3B, CTNNB1, PPM1L, MSH3, BRWD3, PHF10, F10, TSPOAP1-AS1, FASTK, PLAAT1, PAX4, DDC, SOX6, THOC6, CTSW, ENTPD3-AS1,
ZNF444, DTX3L, MFNG, ACAA1, CTDSPL, RPL5, SLC4A11, PCDH7, LINC01558, AHNAK, DNAJB6, SNAPC2, KCNH6, PRSS50, C17orf67, NARF, AQP2, ANO5, GP1BA, SLC25A21, FREY1, LOC100130417, PRPF38A, ELFN1, SGK1,
NAALADL1, HAPLN1, TPSB2, AGPS, ELL, HACD2, GLI4, FAM32A, CIBAR2, ZDHHC24, MIR4530, AKT1, MTDH, KRT40, CCDC110, COLGALT2, JAG2, GOLGA6L9, SP7, LOC100131691, PDIA2, GPRASP1, LOC100132735, STAC3, TAF13,
HMOX1, MCM2, CSNK1A1P1, H2BP1, SESTD1, ZNF335, MYO1D, PDZRN3, IQCE, TRIM8, ZNF833P, TNPO3, MYADML2, COL16A1, PARVG, HNF1A, PHF1, SERPIND1, FUCA2, CHMP3, CFAP184, DCAF12L2, RHOD, WEE1, MED16,
DYNLT1, SLC39A4, EPB42, RBAK-RBAKDN, TAF5, CD68, RRP7BP, TRMU, EPN2, MYO15B, ENAH, MAP7D2, CST6, DCP1B, NOS1, GALE, RSPH14, EMILIN1, WIPF2, MAP2K1, MOS, TULP4, TMPRSS12, MYRF-AS1, MFAP4,
C16orf86, PLAT, SAFB, CLSTN2, PLEKHG1, NR0B2, NRG3, LINC02872, EZH2, MTHFD1L, IFNAR1, MAPT, HES5, PTPN21, ITGAD, LOC101448202, EDN2, GTF3C6, ASB10, ZFPM1, DNAJA1, SFT2D2, C10orf90, TBX19, FAM47E,
KIAA0513, SLC16A8, IFT81, SNAP91, GUK1, RASSF5, ALDH3B1, TMEM105, PKP3, BMF, NUDT1, PXMP4, PROK2, ZNF788P, LUZP1, CD34, DDX31, TTBK2, MAPK11, SAXO4, TOR2A, SLC44A3, MRO, ARSK, TPT1-AS1,
FRMD8, HIP1, ZMYND8, LRRC56, GPSM2, HSPB1, SH3GL1, BEND3, CLDN17, XYLB, ATG9B, ANAPC2, PROC, NMUR1, TDRD1, PRELID3A, RILPL2, ARHGAP8, CMTM8, CLDN15, BOLA3, BTBD6, UST, GKAP1, NLRP12,
ADHFE1, LOC494141, TOLLIP-DT, KIAA0825, VPS13A, KCNK10, SOST, DAPK2, CHP1, CASKIN1, SLC15A1, CDKL5, PROKR1, NUBP2, SLC25A25, ZBTB10, PPFIA2, GBA1, CD300LG, FAM30A, PTGER3, YEATS4, SNAI3, VASH2, CCSER1,
CD74, TCF4, SLC5A6, CHMP6, TMEM181, JDP2, TIAM1, RNF135, ZMYND11, CELSR3, INTS4, LRRK2, CDH11, APOA5, CAPG, SLC5A11, MGAT4A, MSLN, ASPM, INHBB, GRSF1, POLE2, MON2, OGFR-AS1, CTCF,
SCNN1B, PGRMC2, ZNF778, SACK1A, YAF2, NKIRAS1, PTCHD3, TTLL10, OSGIN2, HS3ST4, POR, ZNF644, EPHA6, USP2, CHRND, IST1, TIFA, ZNF491, BSPRY, LOC100129138, AMDHD2, LTBR, PRPSAP2, KIAA0753, HNRNPH2,
IMPA2, GRM4, NDOR1, SRPRB, CTSF, RHOV, KCNE4, JUP, POGK, DNAAF9, MAML1, PCLO, RTRAF, ARPC5L, SIMC1, TSPAN10, ZNF195, DNAH2, YBX1, SCML4, PEX14, MIR133A2, TAGLN, NBEAL1, SLC35A2,
FAM201A, MMRN2, FOXA3, ITFG1, NKX3-2, AGPAT3, PIK3R3, LSP1, CTNNA3, PPP1R1A, FILIP1, ZNF425, MPO, SLC30A1, PPP1CC, CES1, HTR3E, FOSL2, PUM1, ACP7, KIAA1549, ZC3H7A, EDNRB, EVA1A, KIF21A,
TSR3, EVC, IP6K1, TBP, RGS6, TNFRSF13C, SMAP2, ST13, TRIM15, KCNN2, SERHL2, IGFN1, LOC100190940, CHST14, GNAZ, PDXDC2P-NPIPB14P, PTCD2, SNCAIP, PLA2G1B, OXER1, DDR1, YEATS2, SHH, CYP11B1, MED12

Gene set: ES-I3 Cells
